Compound: clofazimine
Species: Homo sapiens
Database: DSigDB
Evidence: ChEMBL activity

Targets (2):
- EHMT2 (euchromatic histone lysine methyltransferase 2): Potency 2511.9 nM
- CYP2D6 (cytochrome P450 family 2 subfamily D member 6 (gene/pseudogene)): Potency 2511.9 nM; AC50 2511.89 nM
